Gene list: UMUC3_URINARY_TRACT
Species: Homo sapiens
Database: Harmonizome dataset CCLE Cell Line Proteomics
Description: Bladder Urothelial Carcinoma cell line (Cancer Cell Line Encyclopedia)
Link: https://depmap.org/portal/cell_line/UMUC3_URINARY_TRACT
Set type: cell line
Association: gene-cell line associations by differential expression of genes across cell lines
Measurement: protein expression by mass spectrometry

Genes (350):
ATP6V0A1, SMYD3, MLPH, NME4, SMPD3, LAMTOR1, FUCA1, H3-3A, PDE6D, ABI1, CLIC6, ECI1, GTPBP6, NOL4L, GMPR2, ARPC3, RPL37A, MCAT, STXBP3, ACACB, PTPRB, FAM89A, CYB5B, ANXA13, ZNF414,
RABGGTB, C1D, TMPO, NF1, R3HCC1, CCNK, TMEM214, ACTBL2, GLCCI1, VCPIP1, LRTM3, MRPL27, UBE4A, RTKN, EIF2AK3, MON2, BTBD1, NHSL3, CAPS, MIX23, HSPB8, REL, GTF2I, DST, PSPH,
ARHGAP31, CYP4F12, STARD7, DHX40, BACE2, SEZ6L2, PLAT, CNOT11, KIFAP3, EXT1, MICALL1, SH2D4A, HTT, C8orf82, VPS18, THSD4, ATG5, PABPC4, RBM4, SURF1, VPS51, EIF2AK4, RSF1, LGALS1, NDUFV3,
EHD2, MDH2, PRKCD, PLXND1, PDLIM7, CCDC137, GPHRB, CNNM2, FAM8A1, ZRSR2, SCN11A, SLPI, TRIM32, ZNFX1, MIB2, SAPCD2, MDC1, GDAP2, SUFU, LANCL1, CRNKL1, NOTCH2, JMJD7, DEK, HLA-A,
PCTP, PARVA, SLC16A7, DBNL, HMBOX1, PRMT5, CD74, ELP6, ATRN, MRPL19, KLC1, UBXN6, TIMM8A, ACSF3, NACA, MRPL3, SNAPC4, PRKCSH, FYN, UTP15, ELF3, IRAG2, UTP18, PKHD1L1, DNAJC5,
ECM1, RRP15, MAGI1, TACO1, CPNE7, PREB, DPH7, SENP7, INIP, CLK1, U2SURP, PRKD1, UBQLN3, PTRH1, MPRIP, PCDHB2, TUBB2A, DCTPP1, SLC35A1, TSTD1, CARNMT1, NUDT9, HSPA2, C9orf40, CCDC174,
FASTKD2, RPS18, OBSL1, UBR7, SLC7A5, SEC24A, HLA-C, DYNC1H1, IAH1, ROS1, SPINT1, RAB5B, HEATR3, PSMD3, CLIC3, NBEAL1, FAM120C, MRRF, RAB33B, PIK3R4, ERCC2, FAR1, CCDC88B, ACP2, PXN,
ARPIN, CFAP97, CASP2, CYFIP2, MITD1, LAMP1, DHX29, PRRC2C, ABRAXAS1, NDUFB5, NDUFA7, ARF5, SLC35C1, STOM, NOL6, RPAP1, PRKCG, GAA, CIAO3, PRDX1, AK4, PI4KA, TSPAN9, ADAM15, TRPV2,
PPWD1, CCDC85C, ESRRA, MTHFD2, ATIC, TMEM209, MOXD1, SEH1L, ETFA, ANK3, STK4, EIF4G1, IRF2, ZDHHC13, MCM2, MED9, CLCN5, CORO1C, CARD11, ECT2, CSDE1, AP5M1, RBM15, MAGEB2, NDUFAF6,
ACAD9, TTC9, TINAGL1, ICAM5, SLC66A2, SPICE1, RALGAPB, CELF2, CCL14, ATP1A1, UQCRH, NEDD4, SELENBP1, MESD, C1orf116, NDUFB7, RNF170, C2orf69, CHTF18, THADA, PSAP, AP3M1, NUDC, PGPEP1, DKC1,
PRPS2, CHD2, MFF, HYOU1, DCAF10, ITPR2, LRRC20, AGO4, NAGLU, AGRN, MRPL1, MSH3, MRPL52, PRKD2, GNG2, PPP2R1B, ISCA2, RPL3, DNLZ, NPM1, TFG, PACS1, CFB, SLC25A31, GRB2,
IQGAP2, HYI, COG5, ASMTL, VPS33B, SH3RF1, ADSL, ARL8A, SYNE1, KLC3, ACTR3B, EMC2, MICAL3, MYH9, PPFIBP1, LMO7, DDR2, ANAPC5, ELAC2, THBS1, RPP38, SLC2A6, PLXNA3, TMEM41A, KLF5,
PHKG2, EEA1, ABCA1, RBM47, CD276, DHTKD1, UBTD2, SMC3, GPR107, SDE2, PURB, PSMG1, UBXN1, SLC25A4, NSFL1C, RP2, EIF2B3, TBL1XR1, G3BP2, PHKB, COPG1, RHPN2, TPR, TSLIG3A, LARS2,
TMEM192, CASK, PMPCB, CRABP2, NCALD, TLK1, TMEM160, PPP2CA, TMBIM6, CTNNBL1, NPC1, DGUOK, ZMIZ2, RPS6KA5, ACIN1, COBLL1, HEBP2, CNGB1, FBL, CYP20A1, HECTD3, NOL7, CTTNBP2NL, OCRL, ELOC
